Organism: Homo sapiens
Source: Enrichr library PFOCR Pathways 2023
Set type: genes read from a pathway figure of a published paper
Resource: https://pfocr.wikipathways.org/

Genes (18):
- IRF7 (interferon regulatory factor 7)
- TLR1 (toll like receptor 1)
- TLR8 (toll like receptor 8)
- TLR5 (toll like receptor 5)
- TRAF6 (TNF receptor associated factor 6)
- IRF3 (interferon regulatory factor 3)
- TLR9 (toll like receptor 9)
- TLR4 (toll like receptor 4)
- TLR2 (toll like receptor 2)
- IRAK2 (interleukin 1 receptor associated kinase 2)
- IRAK4 (interleukin 1 receptor associated kinase 4)
- TRAF3 (TNF receptor associated factor 3)
- TIRAP (TIR domain containing adaptor protein)
- MYD88 (MYD88 innate immune signal transduction adaptor)
- TLR3 (toll like receptor 3)
- TLR7 (toll like receptor 7)
- TLR6 (toll like receptor 6)
- TAB2 (TGF-beta activated kinase 1 (MAP3K7) binding protein 2)

Gene set: PMC2903975 F1
Study: PMC2903975
